MP_ABNORMAL_MICROTUBULE_CYTOSKELETON_MORPHOLOGY
Mus musculus, MSigDB 2026.2.Mm, Mammalian Phenotype Ontology

any structural anomaly of the part of the cytoskeleton (the internal framework of a cell) composed of microtubules and associated proteins

Exact source: MP:0020850

Members (35):
- Cobl (cordon-bleu WH2 repeat)
- Agfg1 (ArfGAP with FG repeats 1)
- Cetn1 (centrin 1)
- Sass6 (SAS-6 centriolar assembly protein)
- Lats1 (large tumor suppressor)
- Tmem67 (transmembrane protein 67)
- Map1a (microtubule-associated protein 1 A)
- Cav1 (caveolin 1, caveolae protein)
- Gadd45a (growth arrest and DNA-damage-inducible 45 alpha)
- Tle6 (transducin-like enhancer of split 6)
- Cdk5rap2 (CDK5 regulatory subunit associated protein 2)
- Nlrp5 (NLR family, pyrin domain containing 5)
- Brca1 (breast cancer 1, early onset)
- Agtpbp1 (ATP/GTP binding protein 1)
- Btrc (beta-transducin repeat containing protein)
- Golga2 (golgin A2)
- Map9 (microtubule-associated protein 9)
- Chordc1 (cysteine and histidine rich domain containing 1)
- Camsap1 (calmodulin regulated spectrin-associated protein 1)
- Stmn2 (stathmin-like 2)
- Ooep (oocyte expressed protein)
- Dync2i2 (dynein 2 intermediate chain 2)
- Cep250 (centrosomal protein 250)
- Pibf1 (progesterone immunomodulatory binding factor 1)
- 2700049A03Rik (RIKEN cDNA 2700049A03 gene)
- Lats2 (large tumor suppressor 2)
- Kif20b (kinesin family member 20B)
- Rhoq (ras homolog family member Q)
- Dido1 (death inducer-obliterator 1)
- Cpap (centrosome assembly and centriole elongation protein)
- Cep152 (centrosomal protein 152)
- Cdc25a (cell division cycle 25A)
- Klf14 (Kruppel-like transcription factor 14)
- Cep135 (centrosomal protein 135)
- Camsap3 (calmodulin regulated spectrin-associated protein family, member 3)
